# mmu-miR-3093-3p

Organism: Mus musculus
Source: DIANA-TarBase v9

Targets supported by HITS-CLIP (4):
- Ubtf (upstream binding transcription factor, RNA polymerase I)
- Hgs (HGF-regulated tyrosine kinase substrate)
- Insr (insulin receptor)
- Tbl1xr1 (Tbl1x/y related 1)
